SBC-1
Homo sapiens, Harmonizome dataset COSMIC Cell Line Gene Mutation Profiles

Human small cell lung cancer cell line. (BRENDA Tissue and Enzyme Source Ontology, BTO_0005442)

Set type: cell line
Association: gene-cell line associations by mutation of gene in cell line
Measurement: gene mutation by data aggregation

Genes (822):
MEST, HS3ST4, PMP22, DDX1, CCDC88B, OR2C3, TSC22D2, DCAF4L1, ICOS, ODAD1, ANKMY1, COG7, SURF1, SMARCA2, CSMD1, PCDHGA8, TEDDM1, SRSF6, OLFML2A, HTRA3, SPECC1, SUGP2, MPDZ, MACF1, BDKRB1,
PIK3R2, ABCE1, IRF6, KCNG1, C2CD2, SLC48A1, FLRT2, RGS7, NBPF10, ZNF208, TRAK1, HIVEP3, ELFN2, ERICH6B, ADAMTS20, GON4L, TTN, OR2T8, RABGAP1L, ABCC12, DOCK10, TMEM71, VIPR2, CBX4, THOP1,
RIMS4, ESCO2, ETV3, OR8H3, TTLL13, DBF4B, GGT5, AKAP9, CILP2, LOC342541, COA3, ARID5B, PPP1R3A, PPP2CB, OR10G7, PASK, CACNA1G, CNGA4, FLG, AKAP1, MID1, ABCA13, FOLH1, ANKEF1, ERBB2,
STK31, GZF1, MS4A1, JPT2, PDE7B, CUX2, TSGA10, MAMDC2, APOBEC3F, CATSPER1, H2AC25, RUFY1, ANK2, IGSF5, RCOR2, TNR, WBP11, FREM2, FMNL1, NLRP12, TADA2A, CPEB4, NUP85, AADACL4, CSPG4,
ARID3B, DDX27, LUC7L2, ECHDC2, A1CF, CRYBG1, DOCK8, CYP27A1, PREX1, HDAC9, KCNH1, PPP1R12C, GFRA2, ATP2B2, ABCA9, FRMD7, ACR, AHCTF1, FAT2, ASAP2, EYA1, GABRA2, ZFR2, PEG3, USP42,
PBRM1, CRB1, DAZAP1, CCDC40, PPOX, ABCC3, GRM2, INPP4B, ANGPTL3, MBD5, ATP2C1, PTPN4, SBF1, FRG2C, LECT2, HS6ST3, LRRC4C, SLC25A53, RBM44, FBN2, TNIP3, ZSCAN9, PIH1D2, ECT2, SLC1A6,
PCNX2, IFT80, POU1F1, UBQLN3, FAM178B, TSC2, PIK3R1, CTBS, NEK5, RTF1, USH1C, COQ2, KCND2, GABRA6, PMS2, NEB, ZFP28, FDX2, SNX4, TREML2, DNAH3, GPR146, VPS13C, DYSF, DENND4C,
IZUMO4, NUP155, FRG1, TAF6, EPB42, ANKFN1, RIPK4, CSH2, BTN1A1, GPAT2, SKA3, CEP170, DNAH6, KRTAP27-1, PABPC1, PHF14, JMJD1C, FAT4, FBXO10, SIGLEC5, COPB2, PKN1, KYAT3, CPT1B, SPATA19,
RNF44, LMNTD1, SLC5A1, OR7G2, SLC5A11, HSPB7, CACNA1E, WDR93, SPATA31D1, SPAG17, ITGA5, DNAJB14, FBXO32, ZMYND11, GALNT17, SLC67A2, ADGRE4P, DIAPH2, MAP7D3, CNTNAP2, TDRD5, PALS1, NCOA1, PLEC, CSGALNACT2,
TP53BP1, ROBO3, PTGR3, ZNF568, IMPG2, SPATA31D4, SLC43A3, FREM3, THAP9, PCLO, MICAL2, SFI1, ZNF384, HCFC1, MFSD6, KLHL17, PPP2R3C, HMCN1, TIAM1, TSPAN13, ITPR2, PRR23B, ZMYM3, OR1C1, CHORDC1,
TBC1D1, TXNL1, NNT, ZNF43, PLAAT2, GSE1, MAGEF1, C8B, DNAH14, KDM4B, LRP4, OR1L8, ATP5F1D, TECTA, AMTN, INSM1, ART1, VEGFC, BEND6, MATK, ALOX15, HEATR5B, GGT1, OR4K13, RB1,
PRAME, NRP2, GIMAP8, AGBL1, DPY19L4, KRT86, BRINP3, OTOA, ABCC9, ACAP2, MYBPHL, SIRPA, NPHS1, ERC1, LIMCH1, PAPPA2, FAM135A, GRM7, NOTO, LGR6, CPA2, MYT1L, WIPF3, WASH3P, HHATL,
GALNT15, PPL, DCHS2, PRCP, NSMAF, PROX1, PDZK1IP1, KRTAP19-1, MS4A2, IQUB, KIF1A, PLPBP, ADAMTSL3, FOXH1, TMTC3, STK3, ZPR1, FCGBP, DGKQ, PKP1, ZMYM6, FCRLB, KRTAP9-9, ZDHHC12, MARS2,
TRPC7, CYB561A3, RPE65, ZIM2, BANF2, PPP2R3A, NUDT21, PCOLCE, LRRC7, KLHL23, SHROOM3, SSH1, CA12, AKR1C4, OR10H2, WWC1, BATF2, SOX6, TAF1L, RASGRP4, WDR1, PPP6R2, NUAK1, ATG2B, AKAP13,
ALDH1B1, PSKH2, CASTOR3P, CHRNA10, ZNF678, PDE11A, MUC17, TEK, ENHO, NOTCH1, WDR90, SLCO1B7, SLC9A9, HELQ, ARMC8, IFITM2, ABTB3, CYSLTR1, ST3GAL6, OR6F1, HDGFL1, GREB1, FAM151A, ROBO2, SMG1,
CAND1, ZNF287, SYPL2, CCDC80, ZZEF1, TRAF3IP3, TRPC3, PTGS2, ZMYM4, KIF26B, AP1B1, SRCAP, CHL1, NOTCH2, ASH2L, DGKZ, LILRA4, NKIRAS2, HRNR, SLAMF8, CEP152, NSD2, PCNX1, SANBR, DHX57,
IGDCC3, FASTKD2, LRRC37A3, MAGEA6, ABL2, FBXO27, ZNF470, OR13C5, LRRTM4, TSSK1B, ZFYVE16, OR5F1, H4C13, PFKFB3, ARK2C, RBM26, L1CAM, SART3, TNRC6C, SLC25A10, GEMIN5, IFT74, ZMYM1, ALDH3B2, APC2,
PNMA2, ADGRV1, PRRC2B, GOLGA6C, CUBN, EXD3, SLC2A3, ZNF671, DDX52, GPER1, LTB4R2, ZNF646, SIGLEC9, OR51E1, PNPT1, ABCA2, TECPR2, PCDHA3, CLASRP, SAMSN1, PTPN21, FBLN2, JAG1, CEP170B, NLRC4,
TPRKB, SORL1, SLC4A4, PKD1L1, ZFPL1, MAGEC1, ARHGEF35, TTLL11, POM121L4P, TP53, TXNDC11, TUT7, ZNF841, ATP8A2, CLDN14, PLCH2, GPR6, COL18A1, LAMB3, DHX29, RAD51AP2, PPIP5K2, HGSNAT, HR, KLHL9,
ATP2A1, ATP11C, PLEKHG4B, SYT11, FUZ, COL5A1, TRIM58, ITGA1, IFNA10, OTOG, APBA3, ASXL2, SPTB, PCDH17, CHRM2, MINDY4, MCTP1, ACAN, USH2A, LRP1, DNAH1, NOP14, XDH, OR2F2, UBQLNL,
MYH9, SULT1C3, ZNF432, SERPINA7, THEMIS, KIAA0319L, CCDC69, HS3ST1, DSP, ZBTB46, MANEA, LYST, FLACC1, MUC5AC, PPP1R9A, HLA-C, ALPK3, BAZ2B, CAVIN4, MR1, TNFAIP3, PER1, PTPRB, GANAB, DHX36,
EHMT1, UBAP1, CSRP3, ZACN, OR4E2, FMN1, TELO2, CREBBP, MAMDC4, NLRP7, ERICH6, DNAI2, HNF1B, CARD6, ARHGAP9, KRT75, ADAM15, NRXN2, RC3H1, CASKIN2, SVIL, FBXO40, TNIK, ACMSD, DISP3,
PGS1, MKX, RIMS1, RAB22A, XPO6, RBM15, NUP37, SLC12A8, TGIF2, TBXAS1, ADAM20, FAM171A1, LPAR3, TRPM7, OR52R1, SORCS1, CAPSL, MIA3, OR4A15, PHYHIP, MYH11, CENPT, HRG, DPP6, HHIPL2,
AKAP8, CLINT1, PPARG, SPPL2C, PPRC1, ZNG1A, MPEG1, WDFY4, HERC2, DDN, COL5A3, FBN1, CYP4A11, HYDIN, TET1, TROAP, KRTAP10-2, LRRC14, PSG1, MLLT1, PLCXD3, ADGRE5, IGFL2, CHAT, TTLL12,
ITGAM, COPG1, DCLRE1C, SACK1C, SMC2, PCDHA7, CYLC1, CEP85, WDR31, SGCZ, ITGA7, USP24, VWCE, DEFA4, MKKS, SPDYC, ST18, PLXNA4, MUC12, TET3, UNC45B, DOCK6, IRAK4, DCUN1D3, TEKT2,
DNAH10, CHGB, TMEM109, MUC5B, F10, ITIH1, CPAP, MUC16, IBTK, CRHR1, PCDH1, NR4A3, ST3GAL3, MMAB, EDEM1, MAGEB5, STAC2, CPXM2, LTK, SLC66A3, TBC1D4, CARD14, TRIB3, ZNF653, OR14K1,
MED16, FAM161A, POP1, MUC4, ORC5, HTR3B, EPB41L4B, KIF21A, SLC26A9, ORAI3, ZCCHC14, CCNB3, NWD2, TUBA3C, SH2D7, NT5C1B, AKAP3, SLITRK6, POM121L12, ERVW-1, CYP4X1, RBM7, CDKL1, TMEM132B, LRRC71,
TSPAN10, PEAR1, MTA1, LRP2, FH, RAC3, OR5P3, KLK13, NOBOX, LDLR, SULF1, CEMIP, CNTNAP4, DCD, SUCNR1, KCTD8, VWA3B, DCST1, SLC37A3, BCKDHB, RYR2, CDH2, GML, OR51B2, ADSS1,
OR8J1, GPR17, DEUP1, SULF2, ADCK1, ITGB4, ASNS, TNNI3, IFI16, GIMAP5, DNAL1, ERBIN, TCEAL3, TRRAP, FAM25A, ANXA11, OR6B1, HSPH1, ZNF479, NPY2R, TENM2, VPS16, ATP6V1G3, ANKRD24, IL2,
SCFD1, CFH, OR2AG2, EPB41L4A, KIR2DL3, ARSI, TMEM132C, EFHD1, PTPRA, HELT, PFAS, RASSF8, STAT4, HLA-DRB1, NAB2, SH3YL1, TRAPPC12, CDC42EP1, MAGI3, TYW3, ZNF716, OR10X1, PALM2AKAP2, NUP210, TRMT9B,
MAPK12, OR9G1, TPPP3, TEX35, FYCO1, GCN1, GHR, TTYH3, OR5M8, STX19, CAPNS2, MTHFD1, LILRB4, NDST1, ANKRD50, EIF3A, PLCB4, SULT2B1, F12, OR2L13, TSPEAR, STYXL2, CNTNAP5, KIF5B, SIRT3,
HOMER3, DNAH7, SIPA1L1, CNTN5, CD1E, SCN11A, SVEP1, SEC24A, ELAVL2, TYSND1, NR1H4, TTC12, SLCO2B1, OSBPL6, ERI1, TTC29, HSPA6, ATP11B, RREB1, ASIC4, ASTN2, OR10W1, ASB5, SLC4A10, TG,
CLIP1, DPYD, LRRTM3, EP300, PIK3C2G, ITGAD, LILRA2, ASIC3, ZFYVE26, CUX1, ZNF626, ARHGAP11A, ANGPT1, FFAR2, GPR84, BSPRY, DRGX, RPGRIP1, MYH3, SYT13, OBSCN, CAPN1
